Organism: Sus scrofa
Source: Gene Ontology annotations
Aspect: biological process
Evidence codes: IEA electronic annotation

Genes annotated directly (1):
- IP6K2 (inositol hexakisphosphate kinase 2): involved in, IEA

GO term: cellular response to flavonoid
Any process that results in a change in state or activity of a cell (in terms of movement, secretion, enzyme production, gene expression, etc.) as a result of a flavonoid stimulus.
Identifier: GO:1905396
Parent terms: is a cellular response to oxygen-containing compound; is a response to flavonoid
